# Pparg (peroxisome proliferator activated receptor gamma) (part 5 of 7)

Organism: Mus musculus
Source: UniBind robust binding sites
Method: ChIP-seq peaks with a well-placed motif match, within 1000 bases of a transcription start site; from most of the collection's experiments

Genes with a site, most supported first, continued:
ENSMUSG00000089901, Styx, Cdkn3, Samd4, Gm8417, Mettl3, Dad1, Cdh24, Mdp1, Nfatc4, Gm16573, Gjb2, Defb42, Esco2, ENSMUSG00000098365, Bmp1, Lgi3, Xpo7, Gm49293, 4930431P22Rik, Fam216b, Gm41230, ENSMUSG00000114980, Ednrb, Tmtc4,
Ptger4, Dab2, Rictor, Brix1, Rad1, Fbxl7, Otulinl, ENSMUSG00000068964, Gm49091, Osr2, Gm9501, Gm34150, Gm49097, Lrp12, Gm33251, Mtbp, Mrpl13, Tbc1d31, Fam91a1, Ndufb9, Tatdn1, ENSMUSG00000116498, Gm49497, ENSMUSG00000101167, ENSMUSG00000116289,
ENSMUSG00000099958, Scrib, Hgh1, Bop1, Arhgap39, Zfp251, C1qtnf6, Sh3bp1, Nol12, Tmem184b, Enthd1, Grap2, ENSMUSG00000091198, Gm29019, Prr5, Lncppara, Trabd, 1810021B22Rik, Plxnb2, Slc2a13, Gm49445, Twf1, Pced1b, Vdr, 4930578M01Rik,
Spats2, Prpf40b, Fmnl3, Gm25897, A330009N23Rik, Tamalin, Myg1, Atf7, Zfp174, Crebbp, Nagpa, Alg1, ENSMUSG00000085732, Parn, Pkp2, Fgd4, Top3b, Thap7, Gm49785, Gm49684, ENSMUSG00000087556, Cldn5, Hira, Klhl6, Vps8,
Igf2bp2, Gm49582, Gm15651, Dnajb11, Tbccd1, Snord2, Tmem44, Fam43a, Ppp1r2, Lrch3, 1700007L15Rik, Nr1i2, Popdc2, Cd80, Gramd1c, Cfap44, Rmp64, Mir5118, Nxpe3, Cpox, Gm26019, Nrip1, Gm45029, Gm49570, Map3k7cl,
ENSMUSG00000116582, Urb1, Snx9, Dynlt1a, Igf2r, ENSMUSG00000089525, Mrpl18, Tcp1, ENSMUSG00000095132, Zfp942, Prss30, Pgp, Pkd1, Uqcc4, Wdr24, Rab11fip3, Bltp3a, Fgd2, Gm50017, Tuba-rs1, Gm50455, Gm50107, Cyp4f17, Rab11b, ENSMUSG00000090952,
Kank3, BC051226, H2-DMb2, ENSMUSG00000092415, Notch4, Ppt2, Gm20460, Gm20461, ENSMUSG00000092557, Clic1, ENSMUSG00000096022, Aif1, ENSMUSG00000086867, Ier3, Mdc1, H2-T22, ENSMUSG00000089849, Runx2, Tmem63b, Mrpl2, Mrps10, Trem3, Kif6, ENSMUSG00000107684, Tnfaip8l1,
Kdm4b, A930002H24Rik, Ankrd12, Ndufv2, Washc1, Smchd1, Ttc27, Cebpz, Ndufaf7, Rmdn2, Cdkl4, Thumpd2, Eml4, Prkce, Gm15978, Gm28676, Gm26612, Foxn2, Gm20939, Colec12, Rbbp8, Gm50069, ENSMUSG00000117536, Gm53018, Taf4b,
Zfp397, Wdr36, Gm50265, Pkd2l2, ENSMUSG00000100320, Sra1, Cd14, ENSMUSG00000103081, Gm50396, ENSMUSG00000088804, Atg12, Gm27026, Snx2, Snx24, Gm50365, Ctxn3, Slc12a2, Dctn4, Camk2a, Ppargc1b, Bvht, Gm50171, Gm50228, Ccbe1, Gm20544,
Mir6358, Hdhd2, Siglec15, Ctdp1, Gm50211, Mbp, Zfp516, Gm50416, Gm50369, Gm50404, Lrp5, Actn3, Zdhhc24, Peli3, Gm54420, Brms1, Rab1b, ENSMUSG00000117807, ENSMUSG00000117959, Batf2, Nrxn2, ENSMUSG00000118280, Ahnak, Fads1, Dagla,
Syt7, Tmem109, Ms4a12, Stx3, ENSMUSG00000090147, Cep78, C130060C02Rik, Ostf1, Nmrk1, D030056L22Rik, Rorb, Entrep1, Sgms1os1, Minpp1, Gm54639, Gm25611, Gm47773, Slc35g1, Lcor, Zdhhc16, Exosc1, Mir5114, ENSMUSG00000100417, Gbf1, Calhm2,
Gm50402, Fhip2a, B230217O12Rik, Pdzd8, ENSMUSG00000091378, Nmt2, Gm23691, Gm37520, ENSMUSG00000080801, St8sia6, Otud1, Gm13375, Spopl, Sapcd2, Npdc1, Snhg7os, Brd3, Mrps2, Ddx31, Gtf3c4, Slc27a4, ENSMUSG00000039798, Zdhhc12, Endog, Ncs1,
Bbln, Eeig1, Gsn, Scai, Rbm43, A430018G15Rik, Cacnb4, ENSMUSG00000084938, 4930555B11Rik, Upp2, Ssb, Gad1, Chrna1os, Lnpk, ENSMUSG00000087205, Mtx2, Cerkl, Tfpi, Gm52948, Psmc3, Gm13778, Ckap5, Cry2, Gm10801, Traf6,
Nat10, Cd59b, Qser1, Prrg4, Lin7c, Ccdc34, ENSMUSG00000082512, Lpcat4, Emc4, Gm13940, Fsip1, Knl1, Vps18, Dll4, Gm14207, Ndufaf1, Stard9, Tmem62, Tgm5, Mfap1a, Spg11, Slc28a2, Gm14212, Ap4e1, Ciao1,
Tmem127, Dusp2, ENSMUSG00000092719, Ckap2l, Gm14023, Nop56, ENSMUSG00000082044, Rnf24, Plcb4, Ankef1, Gm28214, Cstdc2, Tmem74bos, Hck, Kif3b, Zfp341, ENSMUSG00000097602, Gm14215, Itch, Gdf5, Aar2, 5430405H02Rik, Ndrg3, Src, Top1,
Chd6, Gm45447, Ywhab, Snai1, Gm11476, AY702102, Mims2, Cass4, Rtf2, LOC118568483, Vapb, Ythdf1, Zbtb46, ENSMUSG00000102834, ENSMUSG00000097790, Mtfr1, Cp, ENSMUSG00000085702, Sec62, ENSMUSG00000097786, Dcun1d1, Acad9, Abhd18, Platr4, 1700007F19Rik,
ENSMUSG00000104586, P2ry12, Gm38326, Gmps, Vmn2r-ps13, Fga, Mettl25b, Isg20l2, Nes, Bcan, ENSMUSG00000097280, Slc25a44, Dap3, Hax1, Gm19710, Cfap141, Gm23723, Gm43712, Tdrkh, Zfp687, Gm42821, ENSMUSG00000053957, Dennd2c, Gm43149, Hipk1,
Lrig2, ENSMUSG00000105659, ENSMUSG00000089999, Ppm1j, Cd53, Gstm5, 4933431E20Rik, Tmem167b, Gpsm2, ENSMUSG00000105509, 1700061I17Rik, ENSMUSG00000105233, Gar1, Mcub, Lef1, Bank1, ENSMUSG00000106439, Dapp1, Adh7, 0610031O16Rik, Gtf2b, Ddah1, ENSMUSG00000083186, Chchd7, Rab2a,
Trp53inp1, ENSMUSG00000081884, Tmem64, Faxc, Pm20d2, Slc35a1, Ube2r2, ENSMUSG00000065873, Gm26049, Gm26084, Fam219a, Dnai1, Shb, Anp32b, Stx17, Acnat1, ENSMUSG00000089286, Zfp37, Rnf183, Gm11221, Megf9, Gm11266, ENSMUSG00000087592, Psip1, Gm12708,
Podn, Cdkn2c, Dynlt4, Ndufs5, ENSMUSG00000054304, Gm12915, Trappc3, Ago3, Rbbp4, Gm42321, Sesn2, Smpdl3b, Hmgn2, Maco1, Kdm1a, Cdc42, Mul1, Pla2g5, Epha2, Aadacl4fm1, Tnfrsf1b, Fbxo2, Pex14, Ctnnbip1, Gm24381,
Gm13091, Vamp3, Phf13, Nol9, Tnfrsf14, Ski, Gm42509, Kmt2e, Asic3, Cdk5, Asb10, Prkag2os2, Gm19088, Kmt2c, Khk, Gm9924, Zfp512, Ppp1cb, Gm43312, ENSMUSG00000107277, Letm1, Htra3, Msx1, Bst1, Ncapg,
1600023N17Rik, 5830416I19Rik, Tbc1d1, ENSMUSG00000097640, ENSMUSG00000106205, Gm43628, Lias, Rpl9, Ube2k, ENSMUSG00000085363, Yipf7, Commd8, Snora26, Dancr, Gm43416, Gm17906, Hopx, Gm34648, Wdfy3, ENSMUSG00000106492, Lrrc8b, ENSMUSG00000105826, Glmn, Rpap2, Dipk1a,
A630023P12Rik, Tmem119, Tchp, Hspb8, BC051077, Med13l, Gm43052, Tbx3, Hectd4, Pptc7, Morn3, Gm24840, Vps37b, ENSMUSG00000106261, Ran, Sfswap, ENSMUSG00000104873, Gtf2ird1, Gm42882, Clip2, Gm42884, Rfc2, Ccl24, Gm43091, Prkrip1,
Srrt, Gm43012, Mblac1, Mafk, ENSMUSG00000064694, ENSMUSG00000087248, ENSMUSG00000093344, Zfp12, Cyth3, ENSMUSG00000093856, Smurf1, Kpna7, Gm43563, Arpc1b, Pdap1, Bud31, Rasl11a, Flt1, 8430423G03Rik, Hsph1, Rfc3, 4930528H21Rik, Pon2, 1700019G24Rik, Slc25a13,
Sem1, Smim30, 1110019D14Rik, Foxp2, ENSMUSG00000098525, ENSMUSG00000098874, Gm26021, Hilpda, Irf5, Tspan33, ENSMUSG00000082036, ENSMUSG00000087846, Gm13852, Exoc4, Mtpn, Klrg2, Casp2, Cul1, Zfp786, Zfp956, Zfp862-ps, Hoxa5, ENSMUSG00000081872, Tril, Polr1a,
Ptcd3, Usp39, Ino80b, Bola3, Mir6374, Spr-ps1, Nat8f7, Snrnp27, Cnbp, ENSMUSG00000107798, Gm44204, Slc41a3, Tmf1, Gm44101, Arl8b, Srgap3, Gm44081, Jagn1, Gm44033, Gm44206, Zfp422, Depp1, Bms1, Ankrd26, Dcp1b,
Gm26826, C3ar1, Lrrc23, ENSMUSG00000055818, Mir8113, 9330179D12Rik, Fkbp4, Gm10069, BC035044, Clec12a, Klra2, Gm19434, H2aj, ENSMUSG00000105415, Strap, Plekha5, 5330439B14Rik, Gm44312, Gm23498, Tuba3b, Gm44270, Gm44085, ENSMUSG00000085039, Ttyh1, Tmem150b,
Gm36371, Gm44697, ENSMUSG00000086533, Gm23099, Zfp112, Pou2f2, Megf8, Ceacam1, Itpkc, ENSMUSG00000108592, Zfp607b, Fbxo27, Fbxo17, Gm44702, Alkbh6, Proser3, Lgi4, Pdcd2l, ENSMUSG00000108333, Ankrd27, Gm30684, Zfp819, Klk1b11, Gm45135, Klk1b12-ps,
Mybpc2, Rcn3, Rps11, Gm23585, ENSMUSG00000084519, Emp3, Gm45442, Nomo1, Saal1, Gm27252, Gm45212, Tars3, Gm44738, Klhl25, Pex11a, Wdr93, Idh2, Zfp592, Gm44899, Pde8a, Mex3b, ENSMUSG00000109341, Nars2, C230038L03Rik, ENSMUSG00000108764,
Wnt11, Gm44545, ENSMUSG00000109171, Il18bp, Trim12c, Tmem9b, 4930431P19Rik, Gm23100, Rras2, Syt17, Gm44652, Gm15774, Gm45846, Zkscan2, Nsmce1, Spns1, Kif22, Bcl7c, Mir762, Itgax, Rgs10, Fgfr2, Ctbp2, Tcerg1l, ENSMUSG00000110115,
Pkp3, Slc25a22, Lsp1, Mrpl23, Trpm5, Ppfia1, Gm44930, Saxo5, Mcoln1, ENSMUSG00000092092, Tmem255b, Cfap97d2, Fbxo25, Mcph1, Nek3, Ank1, ENSMUSG00000088176, Hgsnat, Rab11fip1, Rbpms, Gm35021, Gm16192, ENSMUSG00000077499, ENSMUSG00000105754, Helt,
ENSMUSG00000110289, Ell, Jund, Ifi30, ENSMUSG00000110575, Hmgxb4, ENSMUSG00000110057, Zfp827, Mmaa, ENSMUSG00000097174, Gab1, Noazfp, ENSMUSG00000110478, Gipc1, Gm45778, Asf1b, Gm10644, Gm37352, ENSMUSG00000003812, Tnpo2, Vps35, Orc6, ENSMUSG00000098534, ENSMUSG00000110138, ENSMUSG00000110524,
Cx3cl1, Setd6, Ca7, Rrad, Cbfb, Fhod1, Cenpt, Pskh1, Gm17344, Cmtr2, ENSMUSG00000090039, Glg1, Gm45712, Nudt7, Sdr42e1, Taf1c, Atp2c2, Cotl1, 6430548M08Rik, Gm27030, Zc3h18, Ccsap, Taf5l, Trim67, Sprtn,
Tsnax, Disc1, Rbm34, Cwf19l2, Gm47154, Zfp846, Gm50491, Zfp653, Gm16845, Gm49318, Gm37474, 4930581F22Rik, 4933422A05Rik, Slc37a2, Gm48710, Gm35835, Tbcel, Scn4b, Cep164, Sidt2, Zpr1, Cryab, Sik2, Mir34b, Mir34c,
Tmem266, Scaper, Ptpn9, Csk, ENSMUSG00000097604, Islr2, Parp6, Myo9a, Senp8, ENSMUSG00000095956, Coro2b, Calml4, Smad3, Dapk2, ENSMUSG00000093074, Nt5e, Snx14, Ctsh, Mir6386, Gm37637, Mrps22, Amotl2, Twf2, Tlr9, Acy1,
Qrich1, Gm24259, Gm23034, ENSMUSG00000093067, Uqcrc1, Gm42432, Cmtm8, ENSMUSG00000080848, Plcd1, Exog, Gm26448, Gm24044, Rpl14, Gm47097, Tmem42, Gm9856, Gm49323, Gm23323, Was, Rbm3, Rbm3os, Rpgr, Bcor, Rp2, Jade3,
Cfp, Gm14541, Apln, 4933416I08Rik, Zfp275, Hcfc1, Fam50a, Mpp1, Tbl1x, Tasl, Arx, Eda2r, Stard8, Efnb1, Awat1, Rlim, Pbdc1, Rtl3, Tent5d, Tasl2, Armcx3, Chrdl1, Pak3, Alg13, Iqsec2,
Kdm5c, Ofd1, Trappc2, Eif2s3y, Tcf24, Cpa6, Plekhb2, Gm16151, Gm16894, Il1rl2, Gm28893, Slc40a1, Gm8357, Gm28055, Ormdl1, Pms1, Gm28778, ENSMUSG00000089822, Als2, Sumo1, Nbeal1, Pard3b, ENSMUSG00000086836, Lancl1, Atic,
Mir1928, ENSMUSG00000093155, A630095N17Rik, Mir6352, Pax3, Mrpl44, ENSMUSG00000087008, Sp140, ENSMUSG00000087538, Akp-ps1, Gm15370, Mroh2a, Ackr3, Hdac4, B230216N24Rik, Gm19029, Gm17634, Serpinb12, Nifk, Tmem177, Sctr, Ddx18, Acmsd, Ctse, Etnk2,
Lgr6, Phlda3, Ascl5, Gm37552, ENSMUSG00000102822, ENSMUSG00000103152, Ptgs2os2, 1700025G04Rik, Gm29291, Ralgps2, ENSMUSG00000101905, Ccdc181, Gm37184, Gm18407, ENSMUSG00000103400, Sh2d1b1, Fcrlb, Fcrla, Ppox, Ufc1, ENSMUSG00000103983, Pfdn2, Nit1, Cd48, ENSMUSG00000103083,
Vangl2, Ifi203, Gm36992, Hnrnpu, Sccpdh, Nvl, 1700112H15Rik, Hlx, Rrp15, ENSMUSG00000097784, Gm10516, Gm37055, ENSMUSG00000099208, Esr1, Ppil4, Gm24726, Gm48614, Gm30906, Epm2a, Stx11, Zc2hc1b, Gm48843, Gm47729, Ccdc28a, ENSMUSG00000096977,
ENSMUSG00000110938, ENSMUSG00000097705, ENSMUSG00000080486, Enpp1, Samd3, ENSMUSG00000111646, Gm47693, Gm7909, Gm48045, Tspyl1, Mfsd4b2, Ddo, 5730435O14Rik, Sec63, Rps19-ps11, Gm49339, Lilrb4b, Dcbld1, Gopc, Mcu, ENSMUSG00000071280, Chst3, Unc5b, Kifbp, ENSMUSG00000105203,
ENSMUSG00000088674, Dna2, Rufy2, Dnajc12, Ctnna3, Mrln, Gm48023, Rsph14, Gm46234, Gm26402, Itgb2, Lrrc3, Pdxk, ENSMUSG00000112224, Pcsk4, Mex3d, Oaz1, Matk, Mrpl54, Hmg20b, Polr3b, ENSMUSG00000097309, Mterf2, Gm24430, Gnptab,
Chpt1, Utp20, Tmpo, Gm24241, Ccdc38, Fgd6, Vezt, Gm49628, Gm48882, 2310039L15Rik, Socs2, Gm48428, Kitl, ENSMUSG00000096586, Gm15663, Pawr, E2f7, Gm30262, Rab21, ENSMUSG00000112301, Grip1, Tmbim4, Hmga2, Gm38289, Msrb3,
ENSMUSG00000086522, Lrig3, Tsfm, Mettl1, Eef1akmt3, Os9, Arhgap9, Gli1, Stat2, Ankrd52, ENSMUSG00000088393, Zc3h10, ENSMUSG00000087111, Smtn, Gal3st1, Mtmr3, Polm, Tmed4, Gm22123, Snora9, Snhg15, Egfr, Cnrip1, Otx1, Rpsa-ps3,
Zrsr1, Xpo1, Gm8098, Ubtd2, Gm12148, ENSMUSG00000045877, Gm37695, Havcr2, Mapk9, Rnf130, Gm12195, Jade2, Ppp2ca, Hspa4, Zcchc10, Aff4, Pdlim4, ENSMUSG00000086039, Faxdc2, Mrpl22, Or2ak6, Gid4, Mapk7, Sack1g, Pfas,
Tmem107, Kcnab3os, ENSMUSG00000086591, ENSMUSG00000098432, Slc35g3, Nlgn2, Tmem256, Gm12311, Gm21988, Rnasek, Mir7115, Gm12316, Scimp, C1qbp, Nlrp1c-ps, Inpp5k, Timm22, Cpd, Gm22772, Nos2, Wsb1, ENSMUSG00000070354, Evi2a, Rab11fip4os2, Mir193a,
Cct6b, Zfp830, Slfn8, Ddx52, Tada2a, Mir142b, Mir142, Vezf1, Msi2, Nog, Mrpl27, Gm11541, Cdc34b, Igf2bp1, Gm29202, Hoxb3os, Copz2, Mir152, Fbxo47, Erbb2, Gm12352, Thra, Top2a, Cnp, Stat3,
Cntnap1, Gm11615, Ifi35, ENSMUSG00000064702, Etv4, 4930417O22Rik, Mpp3, Cd300lg, Bloodlinc, Gpatch8, Fmnl1, Mettl2, Taco1, ENSMUSG00000085255, Limd2, ENSMUSG00000075480, Prr29, Smurf2, ENSMUSG00000099125, ENSMUSG00000081360, Gm11714, ENSMUSG00000086078, Abca8b, Abca6, Cog1,
Cd300lb, Cd300ld3, Cdr2l, Recql5, Sap30bp, Foxj1, Tmc6, Gm11724, Gm11748, Cbx4, Rnf213, Tepsin, Ndufaf8, Bahcc1, ENSMUSG00000053613, Kif3c, Dtnb, Ncoa1, BC106175, 9530020I12Rik, Nbas, Greb1, ENSMUSG00000113745, Gm6993, Gm29541,
Slc26a4, Gm48809, ENSMUSG00000112569, ENSMUSG00000112865, F730043M19Rik, Stxbp6, Prkd1, Gm35135, Gm10465, Baz1a, Gm20403, Slc25a21, Rpl7a-ps1, Fkbp3, Nemf, Vcpkmt, Cdkl1, ENSMUSG00000020992, Tmx1, Frmd6, ENSMUSG00000113900, Gm47556, Gpr135, Sgpp1, Zbtb1,
Plekhg3, Vti1b, Rad51b, ENSMUSG00000112545, Gm47767, ENSMUSG00000044062, Plekhd1, ENSMUSG00000084705, Gm47748, Isca2, Npc2, Ttll5, Erg28, 4732487G21Rik, Gm8557, Gm47138, Gm26839, Rps6ka5, Gm25203, Btbd7, Yy1, Gm34220, Mir432, 6030440G07Rik, Gm15996,
ENSMUSG00000113926, Mir3073a, Mir3073b, B020018J22Rik, ENSMUSG00000113830, Dync2i1, Net1, Gm47507, Gm48327, Gpr137b-ps, Tbce, Inhba, Gm48754, Gm47665, Mir6942, Zfp184, Gm11280, H3c7, H2bc9, H2bc6, ENSMUSG00000080741, ENSMUSG00000082558, Mrs2, Gm11352, Prl3d2,
Mboat1, ENSMUSG00000085620, ENSMUSG00000087220, ENSMUSG00000087276, Foxf2, ENSMUSG00000098266, Serpinb9d, Serpinb9g, Gm48626, Nrn1, Gm47754, Ssr1, ENSMUSG00000114638, Tfap2a, ENSMUSG00000114585, Adtrp, Gm34084, Gmpr, 5033430I15Rik, Atxn1, Nhlrc1, 4930471G24Rik, Phf2, ENSMUSG00000086889, Susd3,
Iars1, Sptlc1, Gm16578, Rab24, Mxd3, Macroh2a1, Idnk, Gm48295, Gkap1, ENSMUSG00000114452, Prxl2c, Med10, ENSMUSG00000113796, Lpcat1, Zfp825, Gm49763, Rfesd, Gm31219, Mctp1, Gm48568, ENSMUSG00000114372, Rasa1, ENSMUSG00000093106, Polk, Cert1,
Gcnt4, Hexb, Gm18413, Naip5, Naip6, Cenph, Gm48684, Smim15, ENSMUSG00000109853, Mier3, Gm15326, Gm48876, Slc38a9, Mir449a, Mir449b, Gpx8, Gm18945, Gm48265, ENSMUSG00000094634, Dnase1l3, Gm48267, Slc4a7, Plau, Dusp29, Gm17105,
Zmiz1, Gm47920, Ppif, ENSMUSG00000098609, Actr8, Bap1, Phf7, Timm23, Parg, A630023A22Rik, Glud1, Shld2, Bmpr1a, Gm49024, Gm49032, Txndc16, ENSMUSG00000082475, ENSMUSG00000115571, Gm49302, Traj33, Traj32, ENSMUSG00000096030, Mir686, Cebpe, Zfhx2,
Tgm1, Sdr39u1, Mphosph8, Btf3-ps18, Spata13, ENSMUSG00000087652, Gm26225, ENSMUSG00000114618, ENSMUSG00000093744, Stc1, ENSMUSG00000114833, Dok2, Nudt15, Rubcnl, Gm30246, Elf1, ENSMUSG00000115225, Dach1, Gm49220, Gm34643, ENSMUSG00000115762, Ndfip2, Gm48971, Card6, Gm38282,
4930556M19Rik, ENSMUSG00000115441, 1810049J17Rik, 9430069I07Rik, Polr2k, Ankrd46, ENSMUSG00000115537, Dcstamp, Gm49254, Gm49438, Utp23, Ccn3, Sqle, Trib1, Gm7708, ENSMUSG00000097493, Gm17035, ENSMUSG00000091412, Peg13, Arc, Lynx1, Gfus, Ccdc166, Parp10, Apol8,
Foxred2, Cacng2, ENSMUSG00000092375, Cdc42ep1, Csnk1e, Kdelr3, Cbx7, Mgat3, Gm23220, Tnrc6b, Sgsm3, Rrp7a, Phf21b, Wnt7b, Kif21a, 4833422M21Rik, Gm38144, Rpap3, Slc48a1, H1f7, Lalba, Gm34152, Arf3, Wnt1, Kmt2d,
C1ql4, Mcrs1, 1700120C14Rik, Slc11a2, ENSMUSG00000084688, I730030J21Rik, Igfbp6, Slc61a1, Pfdn5, Npff, Gm49482, Itga5, Nckap1l, Vasn, Nudt16l1, Anks3, Dnaaf8, Gm1600, Nubp1, ENSMUSG00000098652, Gm49517, Abcc1, Spidr, Sdf2l1, Tmem191,
ENSMUSG00000116777, Gm20518, Mir6366, Zdhhc8, Mrpl40, Abcc5, Ece2, Map3k13, 1300002E11Rik, Liph, Bcl6, Gm41434, Trp63, Cldn1, Nrros, Rnf168, ENSMUSG00000116957, Tnk2os, Fyttd1, Sema5b, Kpna1, Gm49662, Cd200r4, Cd200, Nectin3,
Retnla, Myh15, ENSMUSG00000097896, Filip1l, Gm37458, Usp25, ENSMUSG00000102344, Gm49604, Chodl, Adamts5, ENSMUSG00000093256, Tmem50b, Donson, Gm10785, Atp5po, ENSMUSG00000087190, Smim11, ENSMUSG00000098983, 1700029J03Rik, Ripply3, 3300005D01Rik, Gm8376, Unc93a, Zfp677, Zfp53,
Zfp943, Zfp944, Zfp758, Zfp13, Amdhd2, Rps2, Snora64, Snora78, ENSMUSG00000090101, Gm50275, Zbtb9, Gm49773, ENSMUSG00000116884, Nudt3, Gm49802, Fance, Ppil1, Gm50068, Tmem217, ENSMUSG00000103207, Btbd9, Gm50240, Slc37a1, ENSMUSG00000118295, Wdr4,
Gm50103, Hsf2bp, Rrp1b, Brd4, Akap8l, Cyp4f41-ps, Zfp472, Myo1f, Zfp414, Pram1, Pfdn6, Wdr46, B3galt4, Rps18, Vps52, Col11a2, Tap2, Tsbp1, ENSMUSG00000082103, Slc44a4, Hspa1b, H2-Q4, 4833427F10Rik, Or5v1, ENSMUSG00000106106,
9130008F23Rik, Cenpq, Mmut, Ankrd66, ENSMUSG00000073394, Nfkbie, Hsp90ab1, Gm25008, Mrpl14, Polr1c, Yipf3, Mir6976, Gm25201, Treml4, Treml2, Gm37173, Dazl, Nrtn, Dus3l, Gm49887, Dreh, Lrrc30, Epb41l3, ENSMUSG00000073374, Emilin2,
Togaram2, Gm50020, Gm29052, Gm19689, Pkdcc, Thada, Lrpprc, Gm30794, ENSMUSG00000117486, Msh2, Kif5b, Gm28529, Wac, ENSMUSG00000117505, Snrpd1, Gm16072, Gm50063, Fhod3, ENSMUSG00000054745, Gypc, Mir6361, Brd8, Kif20a, ENSMUSG00000118358, E230025N22Rik,
Pcdhb14, 3222401L13Rik, ENSMUSG00000118056, Pcdh12, Rnf14, A930012L18Rik, Ythdc2, Ticam2, ENSMUSG00000117429, ENSMUSG00000118141, Isoc1, Fbxo38, Spink10, 2700046A07Rik, Gm26972, Gm50352, Lman1, ENSMUSG00000091695, ENSMUSG00000117889, Elac1, Cfap53, Ark2n, ENSMUSG00000056682, F830208F22Rik, Gm50419,
Cndp1, ENSMUSG00000089410, Socs6, Tmx3, Cdk2ap2, Pacs1, Fosl1, Frmd8, Men1, Ccdc88b, Dnajc4, Zfta, Gm25894, Stx5a, Ints5, B3gat3, Fth1, Ccdc86, AW112010, Gm5692, Ms4a6b, ENSMUSG00000100529, Gm22272, Tle4, Smc5,
Gm50101, Gm50239, Gm26902, Ifit2, Rpp30, ENSMUSG00000087783, ENSMUSG00000087579, Gm50112, Gm38345, Exoc6, Hells, Ccnj, Zfp518a, Mir8092, Tm9sf3, Rrp12, Zfyve27, Sec31b, Gm50196, Slc68a1, Gm50431, Gm19557, Mir8090, ENSMUSG00000118369, Dusp5,
Gm50394, Adra2a, Habp2, Casp7, Gm32441, Hspa12a, Gm50440, ENSMUSG00000053117, Sfxn4, Bend7, Gm23118, Celf2, Il15ra, Cubn, Gm13326, A930004D18Rik, 4930426L09Rik, Pip4k2a, Zmynd19, ENSMUSG00000092845, Tor4a, Cysrt1, Dpp7, Abca2, Ubac1,
Gm13563, Pmpca, Entr1, Inpp5e, Gm13358, Dipk1b, Snora43, Olfm1, ENSMUSG00000083115, Lrrc8a, Plpp7, Prrc2b, Gm13412, Pip5kl1, ENSMUSG00000075405, Fpgs, Niban2, Gm13523, Angptl2, Gm13448, Hc, Strbp, Arhgap15, Gm13481, Acvr2a,
Rif1, ENSMUSG00000089609, Fmnl2, Ly75, Rbms1, Ttc21b, Scn7a, Stk39, Ubr3, Tlk1, Chn1, Hoxd8, Zfp385b, Dusp19, Zswim2, Ypel4, Ube2l6, Timm10, ENSMUSG00000085471, Rapsn, Slc35c1, ENSMUSG00000085261, 2810002D19Rik, Gm13905, Apip,
Pdhx, ENSMUSG00000098946, ENSMUSG00000099166, ENSMUSG00000099243, Them7, Bdnf, Fmn1, Gm28183, Inafm2, Nusap1, Oip5, Sptbn5, AV039307, Ttbk2, Ppip5k1, Coxfa4l3, Fbn1, Atp8b4, ENSMUSG00000098024, Ncaph, Gm52974, Bcl2l11, AI847159, ENSMUSG00000103532, Il1b,
ENSMUSG00000086637, Lzts3, Cenpb, ENSMUSG00000085640, Abhd12, Angpt4, Scrt2, Trib3, Sox12, 1700030C14Rik, ENSMUSG00000082283, Nol4l, 1700003F12Rik, Ncoa6, Samhd1, Rbl1, Ghrh, Manbal, Ralgapb, Mafb, Ccn5, Gm11465, Ncoa3, Gm11464, Sulf2,
Kcnb1, Ptgis, Gm11475, ENSMUSG00000093476, Gm20431, Peds1, Pfdn4, Gm16796, Pmepa1, Pmepa1os, Zfp970, Gm14325, Ppp1r3d, Fam217b, Psma7, Ss18l1, Mtg2, Gm25879, Hey1, Myef2l, Impa1, Zfand1, A930001A20Rik, Gm42944, Armc1,
Hltf, Tnik, Slc7a14, Zmat3, Mfn1, Actl6a, Atp11b, Mccc1, Mccc1os, Gm43255, ENSMUSG00000083388, Cetn4, Gm43439, ENSMUSG00000054779, Gm5148, Mfsd8, Gm2011, D3Ertd751e, Elf2, Rab33b, Gm38160, Setd7, Foxo1, Spart, Gm21954,
Tm4sf1, P2ry13, Gm36985, B430305J03Rik, Gpr149, Lxn, Ppm1l, Gm42476, ENSMUSG00000103261, Ttc24, Ash1l, ENSMUSG00000105204, Fdps, Mir92b, Efna1, Tpm3, Gm42674, S100a5, Sprr1a, ENSMUSG00000097515, Gm42463, Adamtsl4, Gphr, Tbx15, Mab21l3,
Gm42699, ENSMUSG00000104973, Gm24223, Eps8l3, Clcc1, Aknad1, Tlcd4, Gm43158, ENSMUSG00000057359, Mir760, ENSMUSG00000105057, Arln, 4933405D12Rik, Usp53, Gm17225, Gm43006, Gm25501, Ank2, Gm43522, Lef1os1, Cyp2u1, ENSMUSG00000097761, Tet2, Cxxc4, 4930539C22Rik,
Nfkb1, Unc5c, ENSMUSG00000089737, Rpl9-ps8, ENSMUSG00000048652, Nexn, Plag1, Fam110b, Cfap418, Dpy19l4, Gm11874, 4930480G23Rik, Ufl1, Bag1, Chmp5, Nfx1, Fancg, Cd72, Arhgef39, Fbxo10, Gm22055, Gm12411, Ccdc180, Zfp189, Mrpl50,
ENSMUSG00000073846, Ugcg, ENSMUSG00000095532, 2310002L09Rik, ENSMUSG00000110373, Zdhhc21, Gm12631, Hacd4, ENSMUSG00000107513, ENSMUSG00000081876, Elavl2, Gm12649, ENSMUSG00000063314, Jun, ENSMUSG00000084939, Hook1, 9530080O11Rik, 0610043K17Rik, Prkaa2, Dhcr24, Lrrc42, Ift25, 4930407G08Rik, Gpx7, Tut4,
Zfyve9, ENSMUSG00000086890, 1700012C08Rik, Atp6v0b, Tmem125, Gm12862, Ybx1, Guca2b, Foxo6, ENSMUSG00000089588, Cdca8, Airim, Gm32371, Lsm10, 5730409E04Rik, Zmym1, Trim62, Sync, Fam167b, Pef1, Mecr, ENSMUSG00000096350, Gm12981, Atp5if1, Dnajc8,
Wdtc1, Nr0b2, Zdhhc18, C1qb, Eif4g3, ENSMUSG00000092909, Gm52956, Arhgef10l, Ctrc, Zfp933, Ubiad1, Rbp7, Clstn1, Per3, Tas1r1, Agrn, Isg15, Cdk6, Akap9, Cfap69, Sri, Sema3a, Gm42675, Gm4751, Gsap,
Gm43215, Lrrc17, Dnajc2, Fastk, Tmub1, ENSMUSG00000105858, Gm2420, Zfyve28, Cfap99, Gm43457, Sh3bp2, Mir3097, Gm42936, D5Ertd579e, Man2b2, Zbtb49, Lyar, Gm7882, Med28, Stim2, Gm42639, ENSMUSG00000083100, Gm42737, ENSMUSG00000107272, Gm43799,
Gm18593, Cracd, Gm31049, Gm24524, Gm9958, Gm43086, Shroom3, Cxcl13, Bmp2k, Paqr3, Antxr2, Gm42759, Cfap299, Hsd17b13, Mir5619, Spp1, Gm42793, Lrrc8d, Zfp644, Gm28039, Gm26692, ENSMUSG00000105421, ENSMUSG00000105188, Gm42778, Cryba4,
Srrd, Hps4, ENSMUSG00000104576, Wscd2, Gm42913, Gm57857, Oasl2, 2210016L21Rik, Sppl3, Unc119b, Gm14508, Gm42550, Oas2, Oas3, Gm43069, Gm43360, Ift81, Gm38102, Mlxip, Vps33a, Arl6ip4, Rilpl2, Tctn2, Nupr2, Gm50473,
Pom121, Gm43123, Ift22, Irs3, Ppp1r35, Pilrb1, Pdgfa, Gna12, Tnrc18, ENSMUSG00000097559, Ints15, 2900089D17Rik, Usp12, ENSMUSG00000104845, D5Ertd605e, Gm15409, Alox5ap, Gm43150, ENSMUSG00000106674, Gm52977, Pds5b, Gm20619, Gm4876, Gm13899, Gm42852,
Fam3c, Wasl, ENSMUSG00000107012, ENSMUSG00000086542, Mir29a, Akr1b1, D630045J12Rik, Ift56, Fmc1, Parp12, 4930599N23Rik, Braf, Trbv10, Or9a2, ENSMUSG00000052241, Gm25283, Gm45738, ENSMUSG00000107727, Pals2, Hoxa2, Hoxa10, Gm44445, ENSMUSG00000108060, Chn2, Prr15,
Pyurf, Ndnf, Gm36816, Rnf103, ENSMUSG00000107546, Mrpl19, 2310069B03Rik, Mrpl53, ENSMUSG00000087578, 1700003E16Rik, Wdr54, Dctn1, Stambp, Sfxn5, Rab11fip5, Alms1, Tprkb, Nat8f1, Gm43936, Gm28720, ENSMUSG00000108118, Hmces, Gm26636, Gata2, Plxna1,
Iqsec1, Gm45217, ENSMUSG00000107616, 4930511E03Rik, Suclg2, Mitf, Ppp4r2, Pdzrn3, Chl1, ENSMUSG00000100219, Creld1, Emc3, Fancd2, Gm43963, Snora7a, H1f8, Zfand4, Mir7043, Cxcl12, Csgalnact2, Wnk1, Ninj2, Pex26, Gm44148, Gm43933,
Gm16557, Gm16556, Clec4a1, Clec4a3, Clec4a4, Clec4a2, Clec4e, C1ra, C1s1, Mir141, Gm29008, P3h3, Ptms, Cops7a, Tulp3, Gm26770, Rhno1, Foxm1, Clec2f, Dusp16, Fam234b, Gm36582, ENSMUSG00000107839, Med21, Ccdc91,
ENSMUSG00000072660, Cnot3, Leng8, D030047H15Rik, Gm44881, Tmem238, Sbk3, Zfp583, Gm22649, Zscan18, Slc27a5, Ube2m, Gng8, Ccdc61, Nkpd1, Clptm1, Gm4598, Sirt2, Nfkbib, Lgals7, Rasgrp4, 2200002D01Rik, Zfp84, Zfp74, ENSMUSG00000063623,
Sdhaf1, Hcst, Arhgap33, Wtip, Gm37452, Gm22203, 2410002F23Rik, Syt3, Prr12, Rpl13a, Pih1d1, Aldh16a1, Ftl1, Bcat2, Fut2, Sergef, Gm14377, Ptpn5, Gm32633, Fan1, Tm2d3, Gm44752, Gm44688, Gm44645, ENSMUSG00000089391,
Gm44730, Fanci, Iqgap1, Ndufs6b, Gm10160, ENSMUSG00000109163, Gm22177, 2610206C17Rik, Prss23, Fam181b, ENSMUSG00000054061, ENSMUSG00000097749, Ucp3, P2ry6, Atg16l2, Gm20476, Gm8523, Nup98, Trim12a, Gm15133, Trim30c, Smpd1, Apbb1, Olfml1, Gm45040,
Nlrp10, ENSMUSG00000109107, Lmo1, Mosmo, ENSMUSG00000097343, Polr3e, Gm27991, ENSMUSG00000053081, Usp31, Plk1, ENSMUSG00000086942, Gm21957, ENSMUSG00000108382, Ppp4c, Gm44856, Srcap, 1700008J07Rik, Bckdk, Mcmbp, Htra1, ENSMUSG00000109137, ENSMUSG00000050066, Mki67, Adam8, Ifitm2,
Gm45717, Taldo1, Tnni2, Slc67a1, ENSMUSG00000086828, ENSMUSG00000073778, LTO1, Bc1, Gm44776, Ccl25, Gm7461, Gm6410, ENSMUSG00000096957, Gm45592, Spaca7b, Mir9768, Champ1, Ckap2, Mrps31, Gm45413, Rnf170, Hook3, Gm45692, Gm45349, Fgf20,
Mir7666, Zdhhc2, Hpgd, Hmgb2, Sh3rf1, Klhl2, Npy1r, Zfp781a, Zfp964, Gmip, Gm25906, Nr2c2ap, Ssbp4, Gdf15, Iqcn, Klf2, C330011M18Rik, Podnl1, D8Ertd738e, Junb, 4921524J17Rik, 1700051O22Rik, Gm27168, Gm5118, Tent4b,
Gm45764, Gnao1, Ccl17, Mmp15, Csnk2a2, ENSMUSG00000110661, Nae1, Slc9a5, Dus2, Ddx28, Pdf, Zfp821, Aars1, Exosc6, Pdpr, Atmin, Gan, Cmip, Mphosph6, Cdh13, Gm45722, Gm45747, Zdhhc7, A130014A01Rik, Cox4i1,
Emc8, Gm27021, Aprt, Fanca, 2310022B05Rik, Exoc8, Gm26397, Gm10718, Gm17535, Casp4, Pdgfd, Gm47089, Cep295, Zfp560, ENSMUSG00000110910, Olfm2, S1pr5, Gm48303, Qtrt1, Gm16853, Dnm2, Dock6, Plppr2, ENSMUSG00000111856, Zfp872,
Zfp599, Gm39307, Snx19, ENSMUSG00000111109, Nfrkb, ENSMUSG00000111771, Kcnj1, Gm27240, Cdon, ENSMUSG00000087047, Gramd1b, ENSMUSG00000111504, Grik4, Gm36855, Cd3d, Jaml, Il10ra, Nxpe1-ps, Tmprss5, Hspb2, Ddx10, Cspg4, Cimap1c, Snupn, 1700041C23Rik,
Ppcdc, Mpi, Cyp1a1, Pml, Adpgk, ENSMUSG00000052143, B930092H01Rik, Anp32a, Gm24526, Mtfmt, Zfp609, Pclaf, Ppib, Ciao2a, Mir190a, Rora, Mns1, Pigb, Pigbos1, ENSMUSG00000111348, Leo1, ENSMUSG00000111423, Gm22830, Tpbg, Gm10634,
Mthfsl, Bcl2a1a, Plscr1l1, Gm37805, Atp1b3, ENSMUSG00000100522, Ephb1, Cep63, Anapc13, Gm29154, Gm28305, Gm37563, Tmem115, Hyal1, ENSMUSG00000102324, Gmppb, 4930447F24Rik, Map4, Setd2, Prss50, Gm42527, Gm52983, Myd88, 4930516B21Rik, Eif1b,
D830035M03Rik, Gm47095, Lyzl4, Gask1a, Snrk, Gm47122, Gm47130, Flicr, Ccdc22, Gm36995, Tbc1d25, Mid1ip1, AA414768, Akap17b, Rpl39, Bcorl1, Firre, Gpc4, ENSMUSG00000087365, Pabir2, Mtmr1, Gabre, Trex2, Ccnq-ps1, Idh3g,
Ssr4, Mir7091, Atp6ap1, Pls3, ENSMUSG00000088278, Arhgef9, Amer1, Mir223hg, Il2rg, ENSMUSG00000092463, ENSMUSG00000081004, Magt1, Chmp1b2, Pcdh19, Cstf2, Rpl36a, Armcx1, Armcx2, Morc4, Mid2, Gm25915, Tspyl2, Gm15203, Gm15261, Uty,
Gm37277, Snord87, ENSMUSG00000104025, A830018L16Rik, ENSMUSG00000097628, Xkr9, Stau2, Ube2w, Ly96, Paqr8, 6720483E21Rik, Gsta3, Gm10222, Gm28439, Gm28438, Gm28437, Gm38173, Rab23, Bag2, Ptpn18, ENSMUSG00000101223, Uggt1, ENSMUSG00000086064, Rev1, Gm16152,
Aff3, Il1rl1, Slc9a4, Gm35801, Slc9a2, Ecrg4, Lrtm3, Col5a2, ENSMUSG00000100530, 9330175M20Rik, Asnsd1, Gm28551, Asdurf, Ankrd44, ENSMUSG00000061863, Plcl1, 1700066M21Rik, 4930558J18Rik, Aox3, Gm26813, ENSMUSG00000089093, Gm26287, Cd28, Snora41, Gm26457,
ENSMUSG00000105060, Gm13754, ENSMUSG00000102140, Plekhm3, D630023F18Rik, Gm29114, Mreg, ENSMUSG00000094050, Igfbp5, ENSMUSG00000099877, ENSMUSG00000099204, Ptprn, Gm15179, Acsl3, Gm6159, Dner, Mir5126, Sp110, Gm16094, Gpr55, Dis3l2, Gm37967, Inpp5d, Scarna6, ENSMUSG00000103996,
Ugt1a2, Hjurp, ENSMUSG00000100253, Cops9, Ankmy1, St8sia4, Gm53038, Macir, ENSMUSG00000067017, Gm28404, Mir3473f, Gm28189, Tfcp2l1, Mir6346, Gm25322, ENSMUSG00000101791, Gpr39, Il20, Tmem183a, Klhl12, Gm37935, Mgat4e, Syt2, Ptprv, Ipo9,
Gm15850, Gm26930, Ptprc, Gm28556, Lhx9, 2310009B15Rik, Gm37423, Rgs1, Pla2g4a, Gm9687, Niban1, ENSMUSG00000084557, Gm15479, Ncf2, Tor3a, Gm37088, Cacybp, 4933417C20Rik, Gm37634, Tnfsf4, Gm37638, ENSMUSG00000092188, Gm20743, Gm37502, Pcp4l1,
Gm37450, Atp1a2, Slamf9, Ifi206, 4930527J03Rik, Itpkb, ENSMUSG00000055676, Pycr2, ENSMUSG00000085563, ENSMUSG00000089429, Gm5533, Gm38332, 2010103J01Rik, Bpnt1, Gm37272, Gm37491, Kctd3, ENSMUSG00000104464, Cenpf, Tatdn3, Nsl1, ENSMUSG00000095504, Mir3473c, Rcor3, ENSMUSG00000094131,
Syt14, Plxna2, Rgs17, Gm15536, Pcmt1, Nup43, Gm48727, Gm48744, ENSMUSG00000098635, Gm48854, Gm46188, Heca, Reps1, Gm33056, ENSMUSG00000089048, Gm18507, Gm48215, ENSMUSG00000110744, Hey2, ENSMUSG00000111358, ENSMUSG00000111620, ENSMUSG00000111131, Foxo3, Afg1l, Qrsl1,
Rtn4ip1, Gm35028, Gm48065, Lin28b, Lilrb4a, ENSMUSG00000112766, Hsf2, 4930467K11Rik, Serinc1, ENSMUSG00000091184, Gm36750, Tspan15, Supv3l1, 4930507D05Rik, ENSMUSG00000112619, Zfp365, Slc16a9, Gm48022, Tfam, Mcm3ap, Ybey, Gm48276, Icosl, Pwp2, ENSMUSG00000112623,
ENSMUSG00000055704, Gpx4, Efna2, Jsrp1, Tmprss9, Dohh, Smim24, Gna15, Gm47697, Gna11, Zfp938, Gm4924, Gm4799, Aldh1l2, Washc4, Gm38575, Abtb3, Pwp1, Ascl4, Fbxo7, ENSMUSG00000097692, Gm15990, 1700113H08Rik, Gm31592, Elk3
